Organism: Homo sapiens
Source: Enrichr library BioPlex 2017
Set type: proteins that physically interact with the named protein or belong to its complex
Resource: http://bioplex.hms.harvard.edu/

Genes (12):
VIPR1 TMEM63A FPR2 TACR1 SLC22A9 GAPDHS LPAR1 YIPF3 SPPL2B TNFRSF1A GRPR UPK1A

Gene set: MFSD5
